Organism: Homo sapiens
Source: Human Phenotype Ontology gene annotations

Genes with this phenotype in their diseases (1):
- BCOR (BCL6 corepressor): microphthalmia, syndromic 2 (OMIM:300166)

Phenotype: Laterally curved eyebrow
Identifier: HP:0007733
Parent terms: is a Abnormal eyebrow morphology
